Organism: Homo sapiens
Source: Harmonizome dataset Allen Brain Atlas Adult Human Brain Tissue Gene Expression Profiles (part 2 of 2)
Set type: tissue
Association: gene-tissue associations by differential expression of gene across tissues
Measurement: gene expression by microarray

High expression, continued:
TPM4, DUOXA2, CDH24, LXN, C11orf58, SMC1A, STMND1, TMEM266, PXN, CARMIL1, AXIN1, ZCCHC3, TMEM25, BTN2A2, GALNS, POLE, L3MBTL2, DEDD2, BUB1B, CCDC144NL, PDCD6IPP2, KTI12, TSPAN5, DIS3, KDM4B,
DRAM2, MGAT4B, PKMYT1, LLGL2, PLEKHO1, SEC24B, UPF1, ZNF669, PLGLB2, JUP, KCTD8, NUP54, SPMIP4, CDK13, TADA2B, EPG5, GDPD1, SPEN-AS1, PLCH2, PRPF39, TMEM192, NOXO1, NME6, LIN7C, TRMT11,
NALF2, BOC, ZNF563, MAP3K14, CA10, H3C6, RCAN3, DEPDC1, SHARPIN, MSL2, TAS2R31, ST20-AS1, C16orf86, ZNF534, PGM1, ZC3H7A, PCDHA8, PQBP1, ADAM9, LYST, TFB2M, SLX4, AKAP9, CSTF2, LYPLA1,
ZNF521, TOR1B, RC3H1, CPEB4, FAT2, RPL4, LMNB1, FAABTP, FLII, FGF14, COPB1, CCDC120, CTNNBIP1, GCNA, KLHL22, FCN3, BMP1, DENND4C, NIPAL3, STX5, ABCB8, TAS2R43, FLJ37201, ST7-AS1, ZFP14,
LTBP3, TAF4, FOSL1, ADAMTS18, ERP44, ZNF451, GTF3C4, LOC100129492, LOC100287525, SMPD1, RXRB, THRAP3, TNRC6A, RWDD4, MSRA, ZNF430, H1-3, ABHD2, ZNF200, WFIKKN1, FRY, GAS1, ANKRD20A7P, ZFAND2B, SRF,
GRIK2, HYI, LOC440311, SYTL1, TRA2A, PRKAB1, MXD4, RNF144A, GCNT1, MICU1, ATAD3A, SLC22A31, MIIP, GOLGA2P5, KCTD6, TRIM46, LOC730183, RPL36AL, LIMA1, JMJD1C, ZFAND4, SCMH1, SP9, DMC1, ASB7,
EDEM2, WDR91, EEF2, ZIC5, NDP, SLC49A3, STAG1, GRID2, DGKD, MLLT10, ACO1, SLC44A3, TAB1, UCK1, PTGES2, RALGAPA2, LTA4H, DBP, STARD10, NRG2, WSCD2, PDE4DIP, ADORA2A-AS1, FBXL20, MED26,
SUV39H2, RNF182, UPF3B, RPL10A, ZFP30, TIMM44, PRR35, LINC00115, LOC100133315, THAP6, PRR12, B3GALNT2, TNF, TRMT44, TSPAN7, IRF3, CTBP2, FBXO31, SETBP1, ZNF177, USP16, ZNF460, TAS2R14, ATAD2B, KRT8P45,
MICALL2, CNOT2, PELI2, MTRF1L, DAB2IP, ZNF554, H4C8, SPINT1, FAM182A, MAGOHB, B4GALNT2, STX3, SMPDL3A, NR2C1, PMS2, CALB1, PMS2P3, DVL3, ZNF385D, EZH2, SPHKAP, TNPO3, GABPB2, EDF1, POGZ,
DDX11L5, ZNF407, MED30, H3C3, KHDC3L, IFFO1, PCM1, MPG, EFEMP2, POP1, ARHGEF39, P4HB, PCF11, AASDH, ATF6B, ZNF232, DIP2A, VWC2, LOC554206, H3P6, CACNG2, ZIM2, EIF3F, PCCA, RPS10,
CTDSPL2, ABCC10, POLR1D, DUSP16, FBXO22, PTPRB, TAS2R30, HDAC8, SUSD6, SEC24A, ZNF784, CDH15, XIRP1, ZKSCAN7, THUMPD2, CCDC59, GPR19, IFNLR1, SYCP2L, LOC283683, MCTP1, OPN1LW, TCAM1P, NPFF, FANCD2,
JRK, MIS12, MEIS1, EEF1AKMT3, SGCZ, HSF4, NDUFB4, H3C13, ZNF296, GOSR1, ST3GAL2, ING3, SRRM1, RPS10P7, NR4A2, BARHL1, CNPY1, RNF122, MAU2, ECSIT, SLC75A1, ZMYM5, ACSBG2, H3-5, COL27A1,
RASL11B, PKIB, NEUROD2, ACSF3, MOGS, LRRC45, ITPR1, SLC41A1, LOC285074, SNHG28, ACCS, MAST1, ABHD14A, EEF1A1, ZNF236, THOC3, CCDC18, LIN37, RDH5, TXNDC12, RPS11, LINC02145, ZNF211, MED1, NOVA1,
KCNRG, MYMK, LOC100134173, TET1, PMF1, AIFM1, GCHFR, PLG, HELQ, CDC23, BICD1, WAC, URGCP, C20orf173, PRSS1, ZNF699, IGSF21, PEX13, KSR2, NTMT1, ALKBH4, MGC27345, ZNF300P1, TAF2, H3-4,
USP49, SMIM19, RNASEH2A, PTH2, FSTL5, DNTTIP1, CTSE, ANKRD36C, ADAM22, NKTR, POU6F1, HNRNPA1L2, ZNF32, ERI1, ATP5MG, PPFIA1, PHC2, VTN, PHOSPHO2, CPSF6, CCNP, CLN3, ADAMTS5, SEC16A, EPOR,
ZNF253, TMEM106C, RARG, ADAMTSL2, PRP4K, NRBP1, FOXN3, PMS2P10, IQCC, USP34, LRRC26, INCENP, ZNF845, MED22, CFLAR, DENND4A, PHF20, TIAL1, EN1, TRAPPC2, ZC3H11A, CACNA1G, TYK2

Low expression (2144):
CDK6, TNFAIP6, SLC25A48, CFAP73, EPCAM, WNT10A, CENPE, SESN3, MXRA5, C20orf96, ANKRD7, FGD4, NR2F2, TFEC, FAM204A, CSMD3, ARHGEF10, RAB2A, TMEM44, PAPSS1, IL13RA2, SST, PLCB2, SERPINB8, ARFGEF2,
TLR7, STX17, ENOX2, DCX, WASL, PLA2G4A, MBD2, EYA4, B3GAT2, MBNL1, SPTBN1, GVINP1, FGF13, ATP8A1, CDH8, PLD1, ARPC5, APBB2, LRRC10B, CXCL2, CD38, PPP1R2B, KYAT3, SIGLEC11, CDH11,
EPB41L2, PKD1L2, ABI3BP, PAK1IP1, BZW1, DCDC1, CRYBG3, SNX19, HNRNPH2, TLL2, GAB2, EGLN3, GNA14, KPNA3, SLC39A12, THEMIS2, HMGN5, CMKLR1, TMEM232, GPR88, SIRPG, LY96, CYP1B1-AS1, CDKN1A, RSAD2,
ETV6, SLC12A6, VSTM2A, EMX2, ALK, DSCAM, DPYS, ZFP69B, ZNF217, CABCOCO1, GSAP, TRIM48, TNFRSF10B, ADCY7, ANTXR2, XRCC4, C1D, DACH2, BIRC3, PCDH20, CHRFAM7A, CENPO, CABLES1, KCNA4, TXNDC5,
CD226, PCDH8, ITGA1, SDAD1, AGA, PARP14, PRKACB, SHROOM2, RAB7A, ARSF, CSAG1, SALL1, IL1RAP, RELB, ST8SIA4, C6orf62, KPNA1, ITCH, MEST, GJB6, CCDC152, LACC1, POC1A, RBP4, FAM13C,
RHOBTB1, CD84, CIMIP5, ARRDC4, EMX2OS, CABYR, LOXL1, SLC19A3, LINC03122, MAPRE2, C11orf97, MCUB, CRYGD, SAMD5, TEX26, CTAGE4, LY86-AS1, GIMAP4, DEFB104A, RAB6A, FAM177A1, PRKG2, ADM, HSD17B3, ADGRG6,
ZEB2, LRRC8D, EPHB2, PCYT1B, GUF1, STXBP6, GPR183, OSBPL10, DCAF12L2, GALR1, NAT16, TCEAL8, POMP, ANGPTL4, ATL1, MARCHF1, TAL1, ANKRD55, CRISPLD1, CXCL14, SIGLEC10, TMSB4Y, OXTR, POPDC3, ABCC9,
DIPK1A, CRTAP, TOX2, LOC441601, MEAF6, ZMYM2, KCNK2, MTURN, LOC440934, PLAAT2, MBNL3, WWC1, DAW1, ZZZ3, CLIC5, TRIM34, CHEK1, EPHB4, PDK4, PDE7B, MTA3, DGAT2, BMP2, SMARCA5, GLP2R,
GRAMD1C, PPP2R5A, SGK3, STYK1, MAFF, FZD5, PDE8A, CPNE4, RALA, CPO, LRRC8C, PABIR2, SLIT2, LRP11, TCIM, TXLNB, OCIAD1, GPATCH11, KCNH8, WNT10B, HPGD, PDYN, SLC9A2, TRPV3, DUSP7,
AKIRIN2, BASP1, PTP4A1, NPY5R, C1QL2, AK7, IGSF1, HRH1, ARID5B, IPO11, UBE2L3, TMOD2, AGMAT, STON2, ARHGDIA, AQP9, FOSB, GMIP, DOCK4, ZDHHC24, NOG, PPFIA2, OSBPL8, ASB5, WDR48,
GABRA5, ZRANB3, PDE4B, COL12A1, DOCK1, PLPPR1, FLI1, CDH2, TRIM15, CYP1B1, NEDD9, TSC22D1, CDKL2, GPR160, LOC442113, EDIL3, JAG1, TNIP2, KLRC3, PAMR1, SERINC5, C1RL, CFD, TEKT5, CYP7B1,
MALL, ADRB2, DOCK11, CTAGE11P, TMEM229A, CASC2, PDZRN4, DUSP22, RAP2B, LOC100129781, NAALAD2, VMA21, PCDH17, NLRP3, MYBPC1, ARHGAP28, LOC441454, TNNI3, ACAN, LOC389199, DRC11, PFDN1, MYCNOS, KIF9, GBP4,
CAT, SLITRK1, FRAS1, DPYD, SCAND1, FOXO1, CLINT1, RGS14, PPP1R3C, H1-1, SHB, LINC01233, BCAP29, CTNND1, GNAQ, ARL8B, KPNA4, TAC3, UBE2Q2P1, LUM, CXADR, LHX6, TSR1, DLEC1, FAM161B,
TEN1, DMAC2L, THBS2, ACBD5, SHTN1, LRP5L, SLITRK2, DIAPH2, PALMD, SLC1A1, PRR15, ZFP36L2, HMGB1P1, ZFP36, FAT4, ATP6AP2, HSDL2, MAST3, TNS1, KIF17, LOC100289058, CYB5B, ZSCAN5A, TAFA1, WNT4,
SH3BGR, TENM3, NDST1, C4orf36, FGD3, CEBPE, FKBP9P1, WBP11, IER3, OLIG1, SLC40A1, CCN5, ANKRD30BL, NEK11, C1orf52, EYA1, SYTL5, BAIAP3, CDV3, RXRA, CEBPB, ALKBH6, IL13RA1, TBL1X, PEBP4,
INSYN2B, XKR9, ATP13A4, SYTL3, C4orf50, NTAN1, PSTK, HSP90AA1, USP43, RAB22A, TEK, GXYLT2, ITPRIPL2, STAT1, FGFR1OP2, ISG20, ABCC4, NKX3-1, ST3GAL5, LIN28B, GGTA1P, CDC14A, PDLIM7, TRIM69, LOC100130691,
KCTD4, VWA5A, KIF6, KCNQ3, CLCN3, HPSE2, TRUB1, LTBP1, ZNF883, NIPA1, DIMT1, ECHDC1, TSHZ2, OTUD6B, CIMAP3, CD248, SLC10A4, EFL1, KIRREL2, TMEM181, CH25H, GDAP1, DCC, VWDE, NWD1,
PCDH11Y, CCDC127, SYNDIG1L, QTMAN, PPP2R5C, IER5L, MAP4K4, P2RY13, CSF1R, DIO2, CD86, TMEM123, HIGD2B, HTR4, CD109, SYT16, MLF1, MGAT4C, CSRNP3, DDN, MRPL19, LRRIQ1, UXS1, F13A1, NRP2,
SFRP2, DLEU7, MIS18BP1, OTX1, CPM, TENM4, NCALD, SLPI, GNB4, MMP28, CMBL, GNPDA1, ANKRD30BP2, F3, HHEX, CDRT15P3, CEP41, SUCLG2, P2RY12, NR0B1, LHX2, TCP11L1, SCARB1, MT1G, LOC727803,
CTSO, OAF, RASAL1, ZSWIM4, FAM174B, BLOC1S1, PDGFB, TMEM150C, CALHM6, HTR1D, AGBL1, NETO1, WDR35, RWDD2B, DNAJC10, UTP25, MPEG1, CAB39, MTAP, DYNLL1, VCPIP1, ASAP1-IT1, TAOK1, ENY2, WDR43,
VRK2, BTG3, DNAJB4, USP14, CCDC91, PLXDC2, ZNRD2, PID1, PPP2R2A, ST6GALNAC3, PDE11A, MINDY4, PCDH7, CHMP1A, CDC42SE2, PDZD8, IGSF11, PRKCQ, RIPK2, AP2B1, PRDM5, HBG2, IFNAR1, SPEF1, BABAM2,
LIAS, C10orf90, SNRPD2, TCHH, RAB10, TMEM135, PTPN14, PAIP1, NPNT, EOGT, TACC1, EXOC6B, BACE2, ROPN1L, TGFBR3, MAOB, CGNL1, DDI2, ZFHX4-AS1, LUZP2, PXDN, KCNE4, AP3M2, CDH19, NTNG1,
LOC400099, ASXL3, SMARCAL1, EIF3J, TRIM58, CYRIB, CCDC25, RHOA, UBALD2, VSTM1, HCLS1, FRMD4B, SERPINA6, CREM, PRMT2IP, PJA2, ZNHIT1, HHAT, CXADRP3, HSPA4, CDC50A, PPP2R2C, EIF2AK2, RPA4, MAFK,
NTPCR, ACTN3, LHFPL2, P3H2, HTR7, KRT17P5, TOMM20, CHMP2B, PLAAT4, RCSD1, RNF144B, THBS4, RIN2, CRIM1, NNT, PDCD10, TOX, LEPR, TNFRSF1A, MRPS33, LDAH, HEMK2, NRP1, SPTLC2, CTXN1,
KLRC1, OSBP, ANKMY2, EGFL6, RNF141, RIMBP2, UBE2R2, DYNLRB1, MRO, TMEM167B, MGC24103, SEM1, FAM149A, STK32B, TRIM59, REST, IKBIP, CAVIN2, LORICRIN, LOC440084, TMED5, DRC1, C19orf53, CXCR4, ARHGEF6,
ZFHX3, TTL, SARAF, SLC38A8, MTTP, GNG10, LYVE1, MAP3K7, CSPG5, IFT80, GSTT2, TMEM132B, PLPPR3, OAS1, POU3F2, NKAIN3, GBA1, PPFIBP1, PXMP4, JUNB, TMED2, MAPRE3, ENDOU, TTC28, LOC100288929,
CFAP221, TTF2, HSP90B1, CD36, CCNA1, LGALS9B, RAB27B, TM7SF2, RAB6C, BATF3, SCO1, EVI2A, ABCA9, CHRNA7, METTL8, ADAP2, NUTF2, ITPR2, TSPAN31, RASD2, RASA3, ALG13, RLBP1, PROS1, NOSTRIN,
BICC1, PAPSS2, MS4A15, NCOA4, MAP7D2, ERBIN, LAMA1, RBM34, BLTP1, ETS1, CHRM2, SOX2-OT, PSAT1, LHFPL3, SH3GLB1, SPPL3, CLIC4, LOC344593, UBR7, BSND, EMP1, ANO3, SNX1, PDE6B, MGC2889,
SMAD2, TAFA4, KLRC2, SYDE2, CCDC88A, MT1E, TOMM34, CMAHP, SHROOM4, LACTB2, MBP, HSPB8, RRM2B, ZMAT2, SLC17A6, SLC15A3, LDOC1, ITGA9, SLC9A9, BEX3, PECAM1, NCKAP5, SLC15A2, KLRC4, PSMB2,
TSPYL5, SLC24A1, MOCS2, HYOU1, KY, RANBP3L, WDR47, STBD1, APOLD1, FBXL13, CCDC170, EPS15, MEFV, INKA1, TOP1MT, DRD5, SUDS3, PRDX6, RASGRF2, CNTNAP2, GTF2H5, DUSP6, CCDC150, C1DP3, SLC7A2,
NUDT3, EMC10, PPIC, SCARB2, PDGFC, STAT6, LINC01102, GLRA3, FAM124A, RAB3IL1, CDH12, NNMT, PRRG1, ARRDC2, KLF2, GLT8D2, TANC2, SLAMF7, RAD51B, RHOT1, MYBPHL, PPIF, HERC5, PRKCQ-AS1, DLGAP2,
GEN1, FCGR2A, ATP6V1E1, C1orf198, LEF1, DSC2, NOP16, LINC00574, BOLA2, DTD1, TRIM14, CFAP276, SLC30A1, NEK10, ARHGAP42, ASAP1, PGRMC1, VSIG1, C21orf91, CTTNBP2NL, SLC25A40, ID1, MAST4, TSGA10, ABR,
SH3BGRL2, RNASEL, ZNF106, BHMT2, ATMIN, SRD5A3, CSPG4, LARP1, E2F3, PABIR3, HACD4, TBL1Y, WDR7, PRELID2, HENMT1, ECE1, HMG20B, LCP2, CHRM3, OR7E24, ZCCHC17, RUNX2, LOC150519, ZFP36L1, LRRK2,
NUS1, CRBN, TAF10, KCNA5, L3MBTL3, STARD13, GLUD1, TMED8, ERF, RASAL2, KIFC3, RALB, ARMCX2, NRARP, ICOSLG, DNAAF19, GRAMD4, G3BP2, SYT10, FGD5, VAV1, CYTH4, TET2, BCL2, STOX1,
CTTNBP2, FTH1P14, COL25A1, NMRAL1, CAST, PTPN11, TOX3, RNF11, TMEFF1, PIERCE1, ARHGAP6, ARAP2, MYO1E, ZNF473CR, NHLH1, PARP12, BORCS5, ACTR2, PRDM11, BLOC1S6, HMGB3, FZD4, RFX8, PDGFRA, FDX2,
EPHA5-AS1, PTGES3, ALDH1B1, KCNJ2, MAN2A1, SLCO1A2, NECAB2, CNDP2, CCND1, ISOC1, DYNC2LI1, RGS4, GPR37, LIMCH1, FZD2, PDCD6IP, PAX8-AS1, SDC4, RAP2A, ADAMTS19, SYNPO2, ULK4, SLC2A5, DCUN1D4, CARHSP1,
AASS, ARHGDIB, CCDC39, FARSB, MILR1, TAF7L, OR2AK2, CMAS, WNT3, CCDC68, RDH10, CCDC85B, CXXC4, PDK3, HTR2C, MAPRE1, PARP8, LAMP2, HHIP, IMPA1, ASAH2, IMPA2, ATAD2, ATP2C2, SH3RF3,
WDR1, EFHC2, ZNF503, DMGDH, AK5, LINC00320, EVI2B, FN1, DAAM2, KCNIP3, PDE8B, TADA3, TMED6, ATP6V1D, MRPL55, FYCO1, SMAP1, ASTN1, ASAP3, DYNLT3, TRIP12, CYP46A1, RHOU, SLC39A11, SLC14A1,
CAMK2N1, SLC25A46, CC2D2B, LRFN5, DNAJC5, CAP1, SCML4, FBXO32, PALM2AKAP2, PACRGL, IQGAP1, DCHS2, PCLAF, GEM, JCAD, SDK2, CALM2, ABHD16B, DCN, CPNE7, HTR2A, CLPX, ACOT13, CX3CL1, COX6C,
LINC00839, RLIM, OPA1, CACNG6, AGPAT4, MT1B, PTPRF, POU2AF3, ZMAT4, BMP8B, ELL2, MYOF, TENM2, SUSD5, TOR1A, DLX1, HYDIN, ADRA1D, NTF4, DPP10, TAX1BP3, FTL, MON1A, YBX3, PLPPR5,
PCOLCE2, RGS1, OR2M1P, TMTC1, ENPP4, CREG2, ARC, CCK, TYW3, CAPZB, TLN2, MN1, LRP2, CAPN12, SILC1, CFTR, QTRT2, PPBPP1, IDS, MRPL1, WNT6, DOCK10, GREM2, HMGB3P1, AAGAB,
DNAL1, KIF26A, FLRT2, FOXD1, SUN3, GLI3, NLK, FRZB, FAM161A, EIF4G3, COLCA1, SGK2, LRRCC1, TATDN2, MDH1B, FRG1BP, LMBRD2, VWA3A, PSENEN, SP110, S100A1, PCDH19, LIAT1, SDC3, CD68,
CTNNA2, RTF2, ARNT2, B3GALT2, ANKRD50, IFT54, DNAJB1, OLR1, GABRA3, PTGER4, SCOC, ZNF277, NTN4, FMN1, TTC23L, BCAS1, PPP6R1, TJP1, SLFN5, LIMS2, FAM171A1, YWHAEP5, DNAJA4, MT2A, CXCL12,
FYRD1, ROMO1, TPPP, IMPACT, COBLL1, LRRC55, PAWR, PAM, STAT4, EXD2, HTR7P1, SSC4D, TBC1D7, ATOX1, COL9A2, ANKRD33B, CINP, GALNT6, NPL, CPD, FGF7, PYGO2, MIR137HG, TMEM117, FBN1,
CCL2, RAB5A, RBMS3, GMFG, GPR17, CHP2, PLK2, ANO6, FBXO36, ACKR3, FOXL2, KIF21A, SERPINH1, SRPK2, ACOX3, ABLIM2, PEDS1-UBE2V1, NHSL3, CYLD, DEPDC7, CD53, HYKK, FCGBP, OSBPL3, GPATCH2,
ZMAT3, GCLC, INF2, PICALM, DENND1A, FIGN, GSTO2, C1orf53, LTBP4, BRINP2, DNAH7, ZSWIM6, TMEM273, LMO3, KIF19, TXN, VBP1, LDB3, CSAG4, SCARNA17, SEPTIN7, NDUFAF2, RNF181, WDFY4, LOC729683,
CD164, INTU, EFCAB11, GAB1, ANK2, CENPN, ANAPC15, CYP51A1, SP140L, MED19, NLGN4Y, CCL28, GRIP1, LRRC27, ITGA6, LOC100294033, ANKRD45, GRIA3, AMZ1, SECISBP2L, PWWP3B, SUB1, APP, GLUD2, PLB1,
ADGRF5P2, HBQ1, APLF, PRKCA, TTBK2, PROM1, SH3RF1, FAP, MFSD6, FKBP9, NDUFB1, C1QL1, LOC100240735, COBL, PLAU, SOX6, USP12, NOL6, BDNF-AS, MET, DENND3, ATRNL1, GDPD2, NRG3, JAKMIP1,
OR13C5, LMO1, ADGRL2, PLEKHA2, RLIMP3, LYRM9, LRRC7, SLC17A8, CCDC191, TRHR, KIF2A, BHLHE40, KIF21B, VARS1, MATN3, NT5E, SPAG6, GLOD4, ATP6V0A4, SETD3, TMEM196, CLCA4, KCTD21, SLC30A9, NCBP2,
NMU, WARS1, LPCAT2, WDR86, MRPS17, CHI3L1, LOC100132831, BDH2, GLYR1, LPAR1, LCE1D, SCFD2, FUNDC1, FHIT, CCL3L1, HSPH1, SPR, CYYR1, EFNB1, SYNJ2, LZIC, CCDC158, PTRH1, CMPK2, DNAI4,
SH2D2A, MAN1A2, ADM2, SH2D5, KCNA6, RAP2C, GRSF1, HABP2, HYCC1, SLC1A4, LOC389607, BCL11A, TRIM22, PTPRE, PLPPR4, ERLEC1, MVB12B, PI16, IFT70B, RP9P, PIP4K2A, CALY, EFCAB6, UBE2H, RRP36,
AKAP19, SLC49A4, APOD, DNAAF11, KIF5B, PRKAR1A, SMARCA2, SELENBP1, INPP5D, CPT1A, CCDC71L, CCDC90B, RMI2, FANCF, UGGT2, KLK5, FAR2, B3GNT2, HOXA7, FAM81A, REP15, GJB3, FANCL, OXGR1, FGF1,
RABEP1, CACNA1E, BATF2, NEURL1B, FOXG1, FOXA2, COL10A1, TBC1D22A, CD4, ACSS3, TMC6, ZEB1, NPY1R, PALLD, TNIK, CENPS, QRFPR, CRHBP, LOC400590, KDR, ITGA2, NRSN1, ZMPSTE24, P2RY14, SALL3,
SPIN4, PDP1, PRDM16-DT, SLC25A33, MYCT1, ENOSF1, YWHAE, AGPAT1, TXNDC9, COPB2, CYSLTR1, PTCD2, IL18R1, GUCY1B1, FAM86C1P, SOX21, LOC727799, APOBEC3B, VWF, MCTP2, CCDC70, TRAM2-AS1, BEND5, ABCG2, RBP7,
VXN, RBM18, PITPNB, HDLBP, UHMK1, FAM229B, CDC14C, RAB11B, FOXQ1, NRCAM, ERMAP, B9D1, C5AR1, PEAK1, NDFIP1, MR1, TMEM86A, LOC113230, PPP1R42, CHRNB2, BIN2, FAM86B3P, ADK, BST2, CHMP7,
HSPA2, KCNE3, NRGN, LIPN, B3GNT7, NICOL1, VIM, SNX9, AKIRIN1, GK3, SH3KBP1, GRM5, HS2ST1, RANGAP1, DIPK2B, LOC100289350, LAMP1, PRKAG2, RPS6KC1, ARL1, NPR3, ATXN10, RCAN1, PNKP, TIMP2,
NPAS3, BRD3OS, ENKUR, REXO1, RIIAD1, ZCWPW2, RHOQ, LINC02914, NOPCHAP1, XAF1, ADRA2C, EIF5A2, PDGFA, ITGAD, SLC39A10, ST8SIA6, F12, GLDN, CD79A, RPP40, RAB40B, UBLCP1, ABITRAM, PARP9, SRI,
NRAS, RAC2, LOC100130264, MLEC, LRTOMT, SKP1, TPST2, KCNN4, HMMR, RAB5C, RASGEF1B, DDX60L, FAF1, TXNDC17, WASHC3, CYRIA, ARLN, AKAP13, FTHL17, C1orf122, AGRN, IFT70A, RHCG, AGTPBP1, FYB1,
MARCHF4, C6orf118, DLX6, IFIH1, FMNL2, NECTIN3, CARD10, CPOX, TGFBR2, BLVRB, LRRC75A, CHEK2, GBP2, SYT6, HS3ST5, IRAG1, DENND1C, UACA, SLC12A8, CCN1, C20orf141, SRP14P1, MYRF, MSH3, OSCP1,
PSRC1, TNFAIP3, LDB1, CHURC1, CCR1, REEP5, VWA1, PLXND1, IL4R, MTMR6, DENND10, LINC00652, GRAMD2B, SUMF1, SQOR, CDKN1C, TPTE2P3, ACSL4, RSPH1, GLIS3, LINC01098, SLC35F1, SIPA1L2, SAMD8, CTSC,
LBH, SNTA1, UBE2V2, IFITM1, NIT2, HSP90AB1, SLC24A4, COX16, OSBPL1A, CCDC14, ADGRF5, ATRN, VSTM4, NECAB1, RAB30, MT1L, HMOX1, CACNA2D4, PLBD1, CCN3, PITPNC1, SH3BP4, CNKSR3, IL32, ARSL,
STX7, PNPLA8, EGR2, SNX7, PRTFDC1, PCDH15, SDCBP, EYA2, PFDN4, ZNF396, SLIT1, LDB2, CTSV, MNDA, TAF13, SSBP1, TSPAN3, SLC30A10, SCARA3, WDR44, NTSR2, PPP2R2B, ALCAM, PCDH11X, UBA5,
PLAAT1, LMBR1, FUOM, RYBP, CHCHD5, GNG7, IRAG1-AS1, TRPM6, ITGB8, CDH6, RAB6D, PRDM16, SHC3, NUDT15, ATP10A, GNS, HMGB3P6, PCDH10, UQCC2, MMP17, PSMD13, NKRF, RNASE6, ZFHX4, DNAJC13,
BBS12, CARTPT, PPEF1, SPX, PTRH2, ACLY, HCFC2, FBLN5, PEX2, PANX1, DRC8, DGKB, HERC6, CFL1, CHRAC1, SIGLEC8, RASL10A, SYT17, DTX3L, PRSS12, DNAJC6, KCTD17, TMEM53, ENOX1, S100Z,
HS6ST3, EFHD1, SORT1, SCRN3, LAYN, DOCK8, LRRC34, CXCL3, FILIP1, CSDE1, RORB, AHR, PDGFD, SERF1B, ADSS2, PROC, MAGEL2, NCEH1, FXYD5, PCYOX1, GRID1, IFIT3, LANCL3, NEK7, RASL10B,
SURF4, ZC3HAV1L, WIPF1, HTRA1, RPRD1A, NFASC, ANHX, PTPN13, IL10RA, BCAP31, RIOX2, TTC1, OR5L2, ZC3HAV1, ZNF593, SH3BGRL3, CCDC169, SHE, HTR3B, TMBIM6, NDUFAF3, SLC48A1, BLNK, GPATCH4, MAPK1,
DHRS3, AJAP1, JAM3, GPR149, PDLIM4, RASSF5, TBC1D28, OTUD6A, FBXL7, SEC14L2, MIR1915HG, POU3F1, RHPN1, RFFL, APC, CES1, ETFRF1, VILL, ACTBL2, FTH1, KIAA1671, SLC43A1, FAT3, CLDN1, IFI44L,
CCDC122, DNAJC15, FERMT2, GGNBP1, SOX5, EPB41L4A, CDH20, MAN1B1-DT, KL, EXOC1, DLX2, POLE4, VASN, CALU, SMIM10L2B, ARPC3, GADD45GIP1, DUSP19, DCDC2, SLC2A4, GLRX2, SERPINI1, CORT, GRHL2, ATP5ME,
SATB2, GFRA1, TSKU, RHOBTB2, EID1, PAX8, ERICH5, SWAP70, BEX4, LOC100129455, MND1, WWC2, MYLK, FAM120AOS, PNPO, DOCK5, PTPRJ, SAT1, TLR4, PIK3CG, LRRTM1, ITM2C, KCNC2, CYSTM1, FNDC3B,
POLD4, AFAP1-AS1, PRICKLE2, SRP19, NGF, MX2, NAV1, PTPRO, SLCO2A1, NEO1, SEPTIN10, TBC1D13, ENGASE, SORCS1, LINC00319, CYBB, CDC27, NORAD, SNORC, FOXI1, APEX2, IRS2, PRKCI, PWWP2B, PIF1,
HOXB13, EXOC5, ARHGEF4, SHISA9, GNG12, H2BC12, GYG2, CEBPD, TMEM33, HSPBP1, PEX5L, PLAAT5, C1GALT1, DYSF, EPHA10, PHF11, MIPOL1, L3MBTL4, BTBD16, PARD6G-AS1, GTPBP3, PRRG3, WDR31, SEMA3C, SYNJ1,
CNOT11, VSTM2L, GPIHBP1, LOC100129361, MIR100HG, STK3, SIPA1, ACTN1, GNL3, CSGALNACT1, LHPP, SEMA6D, TPD52L1, ST13P18, FAS, TSPY1, SYT11, ANLN, SF3B4, CT45A1, ANKRD42, CASP10, MYO1B, LOC100129291, RNF125,
TP53TG1, RIGI, DDX60, CIB1, GALK2, THNSL1, ZNF215, TAC1, VASH2, CDC14B, GNAL, FAM20A, KCNAB2, DRC2, AQP4, CFAP206, DUSP18, SIL1, TGM2, PRXL2B, GTF2F2, ARID5A, IGFBP2, CORO6, EZR,
DMWD, NHS, SAPCD2, MIR22HG, NABP1, ABRAXAS2, FAM162A, NDUFA3, MAOA, RNASEH2C, TRIM51EP, GRIN3A, ZNF469, MRPL49, SASH1, BEX1, ANO5, BRAP, FARP1, PODXL, SPTLC1, NOVA2, BARD1, ARHGAP25, BMP6,
GOLIM4, HTATIP2, CPNE5, SGIP1, CHST15, CCN2, SIRT3, TMEM187, TMEM47, FAM47E, LOC399815, PFKFB2, ANO2, NKIRAS1, SPRED1, CFAP52, ETS2, P2RY2, BCAT1, BTBD1, MX1, SLC30A5, LRRTM2, ARHGAP15, APOC1,
TRIM38, VGF, LINC01260, VAV2, PTMA, KCTD10, FOXC1, SLC29A3, UTRN, EDN3, MORN2, DEMA1, SLC38A6, SMOC1, PRSS35, COL11A1, TMEM268, STEAP1, NPC2, EPAS1, FKBP5, HMGB3P22, CTSS, DNAH3, S1PR5,
EGFL7, SDHAF3, PEX16, SLC22A23, PRR18, RGS22, LOH12CR2, AMIGO2, TMEM191A, OR7E36P, OLIG2, CHEK2P2, CYSLTR2, YBX2, PARD3, PIGX, HDAC1, GRIN2B, SH3TC1, ENPP2, IL6R, SOX17, AR, NEK3, TPM3,
GGCT, NGRN, ENAH, NIPSNAP3A, C5orf58, SLCO2B1, TMEM17, LIMS3, RBM20, MATR3, MSL1, ATF3, LST1, ISG15, ADGRD1, HINT3, TCF7L2, LETR1, IL1RAPL1, TMEM208, HTR1A, AMFR, GTPBP4, LOC339803, SPINK7,
KLF4, MRAS, PRAF2, AADAT, CHMP4B, DNAH6, CYB5R3, B3GAT1-DT, PALS1, CDK5R2, TTLL7, ABCA1, MAGT1, NDUFAF8, TP53I13, CDH13, TGFB2, FAM20B, FETUB, CFAP119, APBB1IP, TMEM144, DPY19L4, ADIRF, RTN3,
PMAIP1, VPS41, PTPRK, EFHB, CFAP157, LINC-PINT, APOL3, FECH, DTL, COX6B1, CISD3, MRPS12, NDRG1, DIPK1C, GNAO1, PLCE1, EMG1, ST6GAL1, LOC145837, KCNS2, E2F1, CCNYL1, ACVR1C, USP11, SP140,
KCNH5, HSPA9, RAB36, NIM1K, RNASET2, PTPRH, GPD1L, FSIP1, SPATA4, IGSF22, C6orf89, DNAAF1, MACIR, ABHD12B, ARGLU1, PRTN3, OPHN1, SH3BGRL, QPCT, HRK, DPH3P1, BCORP1, IL17REL, C2orf80, CACNB1,
SLC25A18, INSM2, MARCKSL1, KLHL12, LEPROT, LIMD1, OR7E156P, SMAD3, TMCC3, NUDT21, PCDH18, KCNIP1, BRMS1, REEP1, ELAPOR1, PABPC5, AGMO, TAX1BP1, CACUL1, EHF, GAS2, BEX5, PADI2, LRRTM4, LAMA3,
ERMN, DNAJC19, TMEM100, FBXL2, PLAC9, FSCN1, LRMDA, ANXA3, FNIP1, FTCDNL1, SNX10, NSF, PTPRN2, DACT3, SLC38A3, CNIH3, KLHL35, DYDC2, CES5A, VSIR, GPR62, DMRT2, TMCO4, GCC2, STX17-AS1,
DNAJB9, VIP, B4GALT2, PCED1B, SLC1A2, IFITM2, SVIP, MBOAT2, NOTCH1, SNX22, ST6GALNAC5, RXRG, LMF1, IL1RAPL2, CANX, SLC26A4, C10orf105, FILIP1L, CYB561, TMEM233, GARIN1B, FTH1P20, ARMC10P1, NDC1, PDE2A,
SOX11, GALNT10, ALDH5A1, SPA17, PHKB, SMURF1, OCIAD2, ILDR2, RAB8B, DNAJC24, TPRG1L, DYNC1LI2, PPP1R11, PRR5, ACE, GFM2, KCNS3, OPALIN, LRIG3, STK32C, RHPN1-AS1, MT1M, PKD2L1, MIR663AHG, CYB5R2,
ROBO1, CDH1, PACC1, ALDH7A1, SMIM11, TRIM49, SELPLG, HAAO, SHISA7, MKX, CRYZ, FAM162B, IGFL2, RPRM, SLC2A13, GPR12, TEDC1, APOOL, LIPA

Set: VIIB
